JMSU1 URINARY TRACT
Homo sapiens, Enrichr library Cancer Cell Line Encyclopedia

Set type: genes highly expressed in a cancer cell line relative to other lines
Resource: https://portals.broadinstitute.org/ccle/home

Genes (70):
- MARCHF1
- AGO1 (argonaute RISC component 1)
- ALDH1A2 (aldehyde dehydrogenase 1 family member A2)
- ANGPTL7 (angiopoietin like 7)
- BCORL1 (BCL6 corepressor like 1)
- BRF2 (BRF2 general transcription factor IIIB subunit)
- C19orf25 (chromosome 19 open reading frame 25)
- C5orf58 (chromosome 5 open reading frame 58)
- CARD18 (caspase recruitment domain family member 18)
- CARHSP1 (calcium regulated heat stable protein 1)
- CDKAL1 (CDKAL1 threonylcarbamoyladenosine tRNA methylthiotransferase)
- CLDN11 (claudin 11)
- CLEC16A (C-type lectin domain containing 16A)
- CLEC2L (C-type lectin domain family 2 member L)
- CTAG2 (cancer/testis antigen 2)
- DAW1 (dynein assembly factor with WD repeats 1)
- DTNBP1 (dystrobrevin binding protein 1)
- E2F3 (E2F transcription factor 3)
- EPG5 (ectopic P-granules 5 autophagy tethering factor)
- ERLIN2 (ER lipid raft associated 2)
- ERVFRD-1 (endogenous retrovirus group FRD member 1, envelope)
- FBLN2 (fibulin 2)
- FGF5 (fibroblast growth factor 5)
- HAPSTR1 (HUWE1 associated protein modifying stress responses)
- IQGAP3 (IQ motif containing GTPase activating protein 3)
- KIF13A (kinesin family member 13A)
- LOC100130357 (uncharacterized LOC100130357)
- LOC100192378
- LOC100505487
- LOC100507033
- LOC285441
- LOC285548
- LOC344595
- LOC375196 (uncharacterized LOC375196)
- LY6K (lymphocyte antigen 6 family member K)
- MAGEA10 (MAGE family member A10)
- MCUR1 (mitochondrial calcium uniporter regulator 1)
- METTL22 (methyltransferase 22, Kin17 lysine)
- MKX (mohawk homeobox)
- MOK (MOK protein kinase)
- NEXN-AS1 (NEXN antisense RNA 1)
- NR5A2 (nuclear receptor subfamily 5 group A member 2)
- NUP153 (nucleoporin 153)
- NXPH2 (neurexophilin 2)
- OXTR (oxytocin receptor)
- PDE4DIP (phosphodiesterase 4D interacting protein)
- PGM5-AS1 (PGM5 antisense RNA 1)
- PICSAR (P38 inhibited cutaneous squamous cell carcinoma associated lincRNA)
- PLPBP (pyridoxal phosphate binding protein)
- PMM2 (phosphomannomutase 2)
- PTPN23 (protein tyrosine phosphatase non-receptor type 23)
- RANBP9 (RAN binding protein 9)
- RBSN (rabenosyn, RAB effector)
- RYR3 (ryanodine receptor 3)
- S1PR1 (sphingosine-1-phosphate receptor 1)
- SAGE1 (sarcoma antigen 1)
- SAP130 (Sin3A associated protein 130)
- SAP25 (Sin3A associated protein 25)
- SIRT5 (sirtuin 5)
- SMG5 (SMG5 nonsense mediated mRNA decay factor)
- TCEAL2 (transcription elongation factor A like 2)
- TDRD9 (tudor domain containing 9)
- TEKT2 (tektin 2)
- THBS2 (thrombospondin 2)
- TMEM186 (transmembrane protein 186)
- TMPRSS15 (transmembrane serine protease 15)
- TPM3 (tropomyosin 3)
- USP7 (ubiquitin specific peptidase 7)
- ZC3H7A (zinc finger CCCH-type containing 7A)
- ZFP57 (ZFP57 zinc finger protein)
